# DNAJC5

Organism: Homo sapiens
Source: miEAA, NPInter mature

microRNAs (27):
hsa-miR-424-3p, hsa-miR-23a-3p, hsa-miR-1260b, hsa-miR-23b-3p, hsa-miR-635, hsa-miR-302a-3p, hsa-miR-1283, hsa-miR-15a-3p, hsa-miR-195-3p, hsa-miR-1324, hsa-miR-93-3p, hsa-miR-15b-3p, hsa-miR-31-5p, hsa-miR-340-3p, hsa-miR-3145-3p, hsa-miR-497-3p, hsa-miR-4268, hsa-miR-922, hsa-miR-223-3p, hsa-miR-218-2-3p, hsa-miR-3197, hsa-miR-373-3p, hsa-miR-2115-3p, hsa-miR-15b-5p, hsa-miR-200b-3p,
hsa-miR-16-1-3p, hsa-miR-4269
